Organism: Homo sapiens
Source: ChEA3 tissue library, colon
Content: genes co-expressed with the factor in samples of this tissue

Co-expressed genes (300):
PAX6, UNCX, KIF1A, LBX1, MAGEL2, NKAIN1, TUBB2B, IGFBPL1, SCRT2, PLPPR3, SCRT1, PHF21B, SOX3, CACNG7, CELF3, ADGRA1, CRMP1, FNDC5, SLC32A1, GDF3, DCX, RP11-216N14.5, TUBA1A, CELSR2, FGFBP3,
PAX7, FAM181A, TRAPPC13P1, GPC2, PAX3, MEGF10, HES5, PTPRZ1, SEMA5B, IGLON5, DLL3, MAP6, EFNB3, GDAP1L1, DPYSL5, NHLH1, DPYSL4, SLIT1, HOXC10, IRX1, TTYH1, ZIC3, VANGL2, RHBDL3, BTBD17,
RCOR2, NKAIN4, STMN4, ELAVL3, NSG2, CAMKV, LRRC4B, CRB2, ZIC4, SPSB4, PDZD4, GPR50, NEUROD4, TAGLN3, TMEM151B, TMSB15A, IGDCC3, ROBO3, GSX2, APLP1, WNT7A, MEX3A, CCDC184, GNG3, SLC6A5,
TMEM196, CNTN2, PTF1A, TKTL1, MSI1, SEPTIN3, ACTL6B, NCAN, SYT4, FABP7, P2RX3, CRABP1, BSN, CNTFR, PCBP4, DCC, CHRNA4, GPR173, SLC17A6, ST8SIA2, MAGED4B, MGAT5B, INA, NACAD, NEUROG2,
CENPVL1, RP11-141O19.1, NEUROG1, STMN2, KIF5C, CRYGC, LRRN1, CERS1, LAMP5, FBLL1, GAP43, PIANP, APC2, SDK2, ARK2C, WNT7B, CRYGEP, ZDHHC22, CRYGFP, SLC7A3, CRYGD, FIMP1, CCDC140, SYT2, PCDH8,
RFX4, NUDT10, MAP2, C6orf118, CADM4, POU4F1, SALL2, POU3F3, BEX1, KIF5A, SOX2, ATP1A3, GAD2, NCAM1, FZD10, SLITRK1, SBK1, ZIC1, RAB6B, IRX3, SCUBE2, TH, PJA1, MLLT11, NES,
PLP1, MYT1, ECEL1, ARHGAP33, FAM131B, MAGED2, HOXB1, GRIA2, ASTN1, FAM219A, CTNND2, LHX5, ELAVL4, RND2, NHLH2, STOX2, ZMYM3, NMNAT2, CCDC160, LLGL1, PPP1R17, POU3F2, MEIS3, WASF3, GPM6B,
L1CAM, MAGED4, RPL10, RGMA, CELSR3, DISP3, ZNF423, BRSK1, DNER, ENO2, XKR7, RGS8, PLEKHG4B, OBSL1, SALL1, IRX5, RAB39B, PNMA8A, SHISA7, TFAP2B, PRR36, LRRC55, HDAC6, CACNG4, LL0XNC01-240C2.1,
TMEM185AP1, KCNC1, PNMA6A, DRD2, RTL5, SYT11, ARNT2, ANOS1, C14orf132, GDI1, TAFA5, RIMS3, AFF2, USP11, SLC1A2, CSPG5, FEZ1, MAGED1, GSX1, CNIH2, KIF3C, DBX2, JPH3, TLCD3B, TUBB3,
SV2A, ZBTB12, SRRM4, MSANTD3-TMEFF1, NUDT11, PAK3, CTSLP4, BRSK2, GAL3ST3, CLCN4, CENPVL3, GDF1, KLHDC8A, NELL2, RP11-546B8.6, KRTAP21-1, NONO, DLG4, MAPK8IP2, RAB3C, CASTOR3P, NREP, ST8SIA3, LINGO1, EPHB1,
SNAP25, ASIC4, SMOC1, EFS, NLGN3, B4GALNT4, OTP, NNAT, ANKRD13B, PPFIA4, RIMBP2, TUBB, INSM1, EPHA3, FGD1, NLGN2, TTBK1, PLXNA1, VSTM2L, NTRK2, HRH3, CDK16, HS6ST1, OR7E101P, PNMA2,
NAP1L3, TUBB4A, OLIG3, PTPRS, DBX1, DMRTC1B, ZDHHC9, ASPNAT, NYAP1, GAREM2, PHF8, ROBO2, MRPL9P1, RP3-403A15.5, PRSS3P2, NEFL, CDK5R1, GDF11, RP11-834C11.12, PAX2, TMSB15B, CDH4, ADD2, CARMIL3, RBP1

Transcription factor: SOX1 (SRY-box transcription factor 1)
